immunoglobulin transcytosis in epithelial cells mediated by polymeric immunoglobulin receptor
Gallus gallus, Gene Ontology annotations

The process of transporting polymeric IgA and polymeric IgM immunoglobulin, via transcytosis mediated by the polymeric immunoglobulin receptor (pIgR), from the basolateral surface to apical surface of an epithelial cell. At the apical surface the immunoglobulin binding portion of the pIgRis cleaved and remains bound to the transported immunoglobulin as secretory component (SC). The same process is used for the transport and excretion of IgA immune complexes to the luminal surface of the mucosa.

Identifier: GO:0002415
Synonyms: antibody transcytosis mediated by pIgR; immunoglobulin transcytosis mediated by pIgR
Parent terms: is a immunoglobulin transcytosis in epithelial cells; part of mucosal immune response
Aspect: biological process
Evidence codes: IBA biological aspect of ancestor; IEA electronic annotation

Genes annotated directly (2):
- RAB17 (RAB17, member RAS oncogene family): involved in, IEA
- PIGR (polymeric immunoglobulin receptor): involved in, IBA
